Organism: Saccharomyces cerevisiae S288C
Source: Saccharomyces Genome Database phenotype annotations

Genes whose perturbation gives this phenotype (1):
- TRP4 (anthranilate phosphoribosyltransferase): null, classical genetics, increased sensitivity to anti-tumor agent, 4-phenylbutyrate; suppressed by overexpression of BAP2, B PMID:15490173

Phenotype: resistance to chemicals: decreased (4-phenylbutyrate)
Parent terms: is a resistance to chemicals: decreased
